negative regulation of transcription, DNA-templated (GO:0045892)
Danio rerio, FishEnrichr library GO Biological Process 2018

Set type: genes annotated to a Gene Ontology biological process

Genes (51):
bcl11aa, bcl11ab, dnajb1a, dnajb1b, dpf1, dpf2, dpf3, fezf2, foxh1, foxo3b, gatad2ab, hdac3, hivep1, junba, junbb, kat8, LOC100538333, loxl2a, loxl2b, mbd1b, mier2, mier3a, mier3b, nfixa, nfixb,
nr0b2a, nr0b2b, nr1d4a, nr1d4b, pcgf1, per1a, per1b, pparg, prdm13, prdm14, prdm1a, prmt6, prox2, rarga, rargb, rxrba, rxrbb, smyd2a, smyd2b, sox2, sox5, sox6, sox7, zbtb16b, zic2a,
znf1001
